# hsa-miR-944

Organism: Homo sapiens
Source: Harmonizome dataset TargetScan Predicted Nonconserved microRNA Targets
Set type: microRNA
Association: target gene-microRNA associations predicted using nonconserved miRNA seed sequences
Measurement: association by computational motif search

microRNA 944. microRNAs (miRNAs) are short (20-24 nt) non-coding RNAs that are involved in post-transcriptional regulation of gene expression in multicellular organisms by affecting both the stability and translation of mRNAs. miRNAs are transcribed by RNA polymerase II as part of capped and polyadenylated primary transcripts (pri-miRNAs) that can be either protein-coding or non-coding. The primary transcript is cleaved by the Drosha ribonuclease III enzyme to produce an approximately 70-nt stem-loop precursor miRNA (pre-miRNA), which is further cleaved by the cytoplasmic Dicer ribonuclease to generate the mature miRNA and antisense miRNA star (miRNA*) products. The mature miRNA is incorporated into a RNA-induced silencing complex (RISC), which recognizes target mRNAs through imperfect base pairing with the miRNA and most commonly results in translational inhibition or destabilization of the target mRNA. The RefSeq represents the predicted microRNA stem-loop. [provided by RefSeq, Sep 2009] (NCBI Entrez Gene Database, 100126340)

Genes (752):
IGFBP3, COLEC12, GPSM1, NFS1, ASTN1, ATP5PD, AFTPH, GJB2, CCDC148, FRMD5, UGT2B4, LRRC70, GNB5, HSPB8, SLFN11, SULT6B1, AKIRIN1, PLA2G12A, SLC10A7, RAD51AP1, GPR158, ZNRF2, RECK, ABCA6, GLYAT,
NHEJ1, TSPYL4, THOC3, TRIM5, TRAFD1, ANKRD20A2P, ANKRD20A1, F2RL1, PLOD2, SMS, CEP19, ULBP1, ITFG1, GLRA2, TNFAIP2, SLC8A3, ERBIN, MT1H, ATP6V1G2, ANKRD20A4P, DNAI4, SEMA3D, LARP4, COX11, ZMYM6,
MT1G, EIF3J, COA8, PRRG3, CMC2, ACVR1C, TEP1, MCMBP, ZNF451, VNN1, RALGAPA1, CSF2, SLC52A1, KCNMB2, CHD9, RASD1, CCDC138, C12orf60, CA1, TRDN, EBAG9, ZNF669, AGTR1, RAB33B, DIP2A,
SPIN4, IL17F, SDHD, NIN, MMAA, TINF2, HOXD13, ZKSCAN7, PRUNE1, ACSM2A, ZNF439, MMP10, NPHP3, PRKAR1A, ANKRD42, ZBTB1, PODXL, ACADM, RGS1, HRH4, RHAG, TRPM3, PGBD1, RALGPS1, UBE2D1,
KIAA0825, UGT2A1, CDKN2A, HPGD, BRAF, CRIPT, ZNF684, BRWD1, POU1F1, ZNF124, GLYATL1, TRMT13, PCBD2, REDIC1, DDX18, MAMDC2, SLC25A53, CORIN, IFI44, ZMPSTE24, GRIA3, NEUROD4, CMTM6, ZNF679, MRPS31,
CASP8AP2, MAGEA6, EGFR, PDCL, C6orf136, CDKN2D, RTN1, CHRNA3, SGPP1, MRPL57, SCARA3, EFCAB13, CFAP418, PDE7A, RBMX2, SLC5A1, HUWE1, ESR2, E2F7, ICA1, KCNMB3, ASPH, TRAT1, UGT2A2, TMEM41B,
ZBTB18, ARID1B, RFC5, KCNT2, LSM6, CD47, TIPE3, NR3C1, GP1BA, CIBAR1, GAL3ST4, OPA3, ZNF492, RIN2, GRM8, TMEM9B, ZBBX, CALML4, ESF1, TM6SF1, MGP, ELP4, GATM, PRB2, TTF2,
PCDHB16, NDUFS1, ZNF829, MLPH, ME2, FGFR1OP2, ATM, GRM7, TSFM, GFM1, TRAK1, KLF5, CFTR, FSHB, WDR35, ZNF599, NAALAD2, MIPEP, TOM1L2, NR0B1, EPHX4, RMI1, HGF, BACE2, SLC2A13,
PLAC8, RPL7A, STK39, CPAP, SERF1B, TAF1D, PLAA, RC3H2, ACP1, BLTP1, NCBP1, MUC22, TRIM49, C1QTNF3, PDE3B, SERF1A, NUDT12, CCDC15, ACADL, SLC25A16, LRRC34, TCFL5, IL5RA, TTPAL, ZDHHC17,
FILIP1L, ALG10B, MRS2, STEAP2, ZC3H11A, TFEC, NOX1, FAM174A, TSNAX, ZCWPW2, SDF2, PRAMEF2, C7orf57, ZRANB1, MNAT1, PCDH11X, MAGEF1, JAKMIP1, ZEB1, ZC3H12B, PPT1, LRRFIP1, SLC2A2, ZXDC, TRIM49C,
DOCK7, RPTN, PRKACB, LYZ, GPR61, MORC1, MTO1, MTARC2, GBP7, WDR1, PTPN12, CREG1, IMMP2L, NR2E3, PCDHGA8, DPM1, PCDH11Y, MAGEA4, FTCD, CYLC2, KIR2DS2, NEDD1, ARHGAP15, SPDYA, MRPL45,
TERB2, TMEM70, HTR2A, GPR88, CYTH1, MMS22L, ABCA9, TAF13, MKRN3, PHF3, MED17, UGT2B17, PRAMEF14, C2orf69, PRAMEF1, ZSCAN32, GFOD2, BHLHE40, ATXN3, DHFR2, SLC22A3, TRAPPC11, FAM135A, FAM228B, ZNF716,
ALG10, KIAA0232, ADAM10, LOC400736, TYR, MMUT, ME1, PIAS2, KIR2DS4, ZNF567, TM4SF18, NUP88, MMP16, NPAS3, PEX7, DCAF10, KIR2DL3, RB1CC1, HINT1, IFT172, IL18R1, CCNL2, VPS41, CFAP65, BCO2,
PCSK2, AICDA, RTKN2, FTSJ1, BLTP3B, SCARB1, ZNF83, TOR1AIP1, NAIP, SIN3B, RPL26L1, BBS7, CLCA4, UTP14C, SLC2A11, GCC2, SPATA6, GBP1, PKD1L1-AS1, CLDN16, CLEC14A, GIGYF2, LRPPRC, NPHP1, SLITRK2,
GBP4, HLA-F, KATNBL1, TRIM22, CDO1, ARHGEF39, CFAP97, HTR2B, VAX1, TPR, HSPE1, SH2D1A, IGF1R, H3-3A, POC1B-GALNT4, SPAG16, EMC6, KL, CCDC191, TESMIN, GLIPR1, GALNT4, MGAM, PCDHB4, PABIR3,
ZNF10, DNAH14, CNTLN, TRAPPC3L, TNFRSF19, ZNF326, L2HGDH, ARV1, C9orf152, PSMA6, TMOD2, MTX2, AGTR2, SLC9D1, CXCL1, PIGK, MAGEA9, ZNF660, CPNE8, ENY2, FMO3, SLC4A5, DEGS1, SPATA31D3, PRKAB1,
LOC100130705, SLC15A4, MAPK9, A2ML1, FUBP3, BBS12, UACA, MAP10, MPPE1, HNF4G, ADCY9, SDE2, ZNF680, BRD1, USP32, CEP72, PREPL, ZNF479, ATP2B3, GPSM2, CLEC16A, IRX3, CYP4B1, MCMDC2, PASD1,
ID1, PEG10, SBF2, LIN54, SLF1, HTR1F, SNAI2, SHROOM3, WDR43, OSMR, MAGEA9B, SPATA8, AP4E1, GCOM1, PRRX1, ZNF626, SMIM13, ABRACL, IL22RA2, GNAO1, PNMA2, ABCB5, DYNLT3, VNN2, MAGEA2,
MOSPD1, ARL13B, MELK, IL1R2, MAP3K7, SERP1, ADAM29, GTF3C3, CHP2, STXBP3, BRI3, SAP30, ZBTB14, TOR1AIP2, CYP2J2, CHMP5, FAM221A, SNHG32, DNAJC2, ST20-MTHFS, SEMA4D, ZNF502, VIP, MAK16, MRPS25,
RIBC1, ZNF654, AZIN1, CALM2, PIKFYVE, ZNF781, NEMF, ST6GAL1, ZNF334, TASOR2, SLC25A4, STMP1, SLC15A5, ICOS, CMBL, C1GALT1C1, NXT1, GABRA2, MTHFS, NOX3, BMP3, GRHPR, SPICE1, DMRTA1, ZBTB41,
MCM4, SNX31, FABP4, ABCB10, HHIP, MED30, C1orf141, TBCEL, CDH9, DNAH5, ERAP1, ODC1, UBAP1, LTA, SYNPR, CTSC, DPPA4, CDK2, RAPGEF4, ZNF91, MBD2, ZNF681, VPS13A, TRIM7, PUS7L,
MRPL34, REM2, PTGS2, RIMBP2, IL22, MAGEA3, SLC25A40, SAMD13, KIF16B, AIMP1, PPFIA2, PTPN20, GPR52, DGKB, HPCAL4, ABCA10, OTUD6B, RADX, PTPRC, LARP1B, ABCD3, ERMP1, GPA33, COG6, ARSK,
SLC26A11, SLC41A2, ANKRD49, LRBA, THUMPD2, ZFY, SMARCA2, IFI44L, PERP, ITIH2, HOXA13, OXNAD1, USP51, GCM1, CRLF3, SH3RF1, MAGEB4, TMEM263, AP1S3, RAB2B, ZBED8, CXCL8, GOLGA6L9, CDK13, RP2,
LPIN1, KCNQ3, LOXHD1, CDKN2AIP, MIER3, ODAPH, GALNT3, C5orf47, H1-0, ALDH7A1, DENND1B, RGS5, TMEM26, TSPAN2, VTA1, HPCA, ZNF621, DELE1, SLC19A2, CRBN, EPG5, GCSAML, MYD88, MAP3K21, VPS36,
CCDC198, HADHB, DYNLT5, JCHAIN, CCDC85C, COMMD8, NAV2, ARFGAP3, PCMTD1, IDE, ATP6V1G1, PLCB1, CCR1, TNPO3, SAA2, KLHL20, XPA, TTC3, CNKSR2, UBE3C, C14orf39, MRPS16, KIF3A, TCHHL1, SYAP1,
PCDH15, TCEA1, CEP95, GEMIN8, SNX14, PSMA8, LRRC39, PLS3, MEIG1, ADGRF5, SETD2, SAXO2, EZH2, CHMP1B, THAP2, ALDH3A2, PTPRQ, ZNF300, VPS13D, CACNB4, BCAR3, BPNT1, MYLK3, SELENOF, PTPRJ,
CIP2A, THAP6, TRHDE, ANKRD26, SMARCA1, MAGT1, MPC1, SRBD1, SKAP2, LOC253044, MANEA, UNC80, DLX1, SLC34A2, MYO5A, EPCIP, RFX7, ZNF519, TMPRSS3, PROX1, FPGT-TNNI3K, TRIM37, SCN1A, PSG1, COMMD10,
TNNI3K, TADA1, CHM, SV2B, LOC643802, TSPAN13, ERICH4, FMO2, GPALPP1, RPAP3, POFUT3, THEMIS, RERG, SIX1, RHO, ABCC2, AASDHPPT, ZC3H7A, CCT6A, ZNF615, RNF216, KDM6A, VEZT, LRRC2, TIAM2,
HACD1, MSRB3, TVP23C, CFAP299, TVP23B, ZNF107, RIOK2, PCDHB11, ICE2, ELL2, LYPLA1, PPM1B, SNRNP200, DCAF4L1, GHR, CLEC9A, NSMCE3, CFI, OASL, SPAM1, KHDRBS1, FMNL2, SCLT1, FYB2, GBP3,
TMPRSS11B, MTCH2, GASK1B, TTC14, WASHC4, CCL27, RBM41, CATSPERT, C1RL, EXOSC3, PPFIBP1, PXK, NELL1, POGLUT3, ITIH5, GALR1, RMDN2, LRRC57, CARTPT, RIC8B, ZSCAN23, MS4A14, TLL2, INTS6L, U2SURP,
SAMD9L, UCHL5

Link: http://www.targetscan.org/cgi-bin/targetscan/vert_70/targetscan.cgi?mirg=hsa-miR-944
